GO term: [4Fe-4S] cluster assembly
Species: Gallus gallus
Database: Gene Ontology annotations
Description: The incorporation of four iron atoms and four sulfur atoms into an iron-sulfur cluster.
Identifier: GO:0044572
Synonyms: 4Fe-4S cluster assembly
Parent terms: is a iron-sulfur cluster assembly
Aspect: biological process
Evidence codes: IEA electronic annotation

Genes annotated directly (3):
- A0A8V0YWF9: involved in, IEA
- ISCU (iron-sulfur cluster assembly enzyme): involved in, IEA
- NFS1 (NFS1, cysteine desulfurase): involved in, IEA
